LINC00698
Homo sapiens, Enrichr library lncHUB lncRNA Co-Expression

Set type: genes whose expression correlates most with the named gene across public RNA-seq samples
Resource: https://amp.pharm.mssm.edu/lnchub/

Genes (100):
ABCD1, ACOT7, ADCY2, AGAP3, AKAP6, BBS5, BIRC7, C10orf90, CADPS, CAPN3, CDC16, CDK2, CDK5R1, CHCHD6, CHST11, CIAO1, CLCN7, CNIH3, CNTF, CRYAB, DOCK10, EDNRB, EFR3B, ENTHD1, FARP2,
FMN1, FREM3, FRG2, FRG2B, FRMD5, FRMPD3, GAP43, GPR137B, GPR85, GYPC, HEY1, HPS4, IGSF11, ITPKB, KCNN3, KIAA1549L, KLRC3, KRTAP19-1, LSAMP, MC1R, MFSD12, MITF, MYEF2, NKAIN4, NMB,
NRG3, OPHN1, PCDH15, PHACTR1, PHC2, PHLDA1, PHLPP1, PMEL, PMP2, PRAME, PRDM7, PRDM9, RHOQ, RILPL1, RNF182, SDC3, SEMA6A, SEPTIN3, SLC24A5, SLC35B4, SLC45A2, SLC5A4, SLC6A15, SNCA, SOX10,
SPATA31A1, SPATA31A5, SPATA31A6, SPATA31A7, SPATS1, SPIRE1, ST3GAL6, ST8SIA1, SYT6, TDRD3, TMCC2, TMEM229B, TP53TG3, TP53TG3B, TP53TG3C, TP53TG3D, TP53TG3E, TP53TG3F, TRIM62, TTYH2, UBL3, VPS33B, WDR46, ZC3H11D, ZNF280A
